sudden infant death syndrome
Homo sapiens, Rat Genome Database disease ontology annotations

A syndrome that is characterized by the sudden death of an infant that is not predicted by medical history and remains unexplained after a thorough forensic autopsy and detailed death scene investigation.

Identifier: DOID:9007
Synonyms: cot death; cot deaths; crib death; SID; SIDS; sudden death of nonspecific cause in infancy
Parent terms: is a syndrome; is a Infant Death; is a Sudden Death
Child terms with annotated genes: Sudden Infant Death with Dysgenesis of the Testes Syndrome (1)
Evidence codes: EXP inferred from experiment; IAGP association of genotype and phenotype; IEP expression pattern; ISS sequence or structural similarity

Genes annotated directly (32):
- PDHA1 (pyruvate dehydrogenase E1 subunit alpha 1): IAGP from ClinVar PMID:10679936
- KCNE1 (potassium voltage-gated channel subfamily E regulatory subunit 1): IAGP from ClinVar PMID:25741868
- SCN1A (sodium voltage-gated channel alpha subunit 1): IAGP from ClinVar PMID:25741868
- MYBPC3 (myosin binding protein C3): IAGP from ClinVar PMID:24033266
- FLNC (filamin C): IAGP from ClinVar PMID:17576681
- DYRK1A (dual specificity tyrosine phosphorylation regulated kinase 1A): IAGP from ClinVar PMID:25741868
- CACNA1A (calcium voltage-gated channel subunit alpha1 A): IAGP from ClinVar PMID:25741868
- CALM2 (calmodulin 2): IAGP from ClinVar
- MT-TL1 (mitochondrially encoded tRNA leucine 1 (UUA/G)): IAGP from ClinVar PMID:12160969; IAGP from ClinVar PMID:31965079
- KCNH2 (potassium voltage-gated channel subfamily H member 2): IAGP from ClinVar PMID:15913580; IAGP from ClinVar PMID:17210839; IAGP from ClinVar PMID:18596570
- TSPYL1 (TSPY like 1): IAGP PMID:15273283
- KCNJ2 (potassium inwardly rectifying channel subfamily J member 2): IAGP from ClinVar PMID:25741868
- SCN8A (sodium voltage-gated channel alpha subunit 8): IAGP from ClinVar PMID:25741868
- CHRNA7 (cholinergic receptor nicotinic alpha 7 subunit): EXP from CTD PMID:22000980
- TCF4 (transcription factor 4): IAGP from ClinVar PMID:25741868
- SCN5A (sodium voltage-gated channel alpha subunit 5): EXP from CTD; IAGP from ClinVar; IAGP from ClinVar PMID:10532948; 45 more | susceptibility, IAGP from OMIM
- DEPDC5 (DEP domain containing 5, GATOR1 subcomplex subunit): IAGP from ClinVar PMID:16199547; IAGP from ClinVar PMID:25741868
- SCN4A (sodium voltage-gated channel alpha subunit 4): IAGP from ClinVar PMID:25741868
- LOC110121269: IAGP from ClinVar PMID:15851227
- CHRNB2 (cholinergic receptor nicotinic beta 2 subunit): EXP from CTD PMID:22000980
- SLC6A4 (solute carrier family 6 member 4): EXP from CTD PMID:12599191; ISS from MouseDO
- MT-ND1 (mitochondrially encoded NADH dehydrogenase 1): IAGP from ClinVar PMID:12160969
- VHL (von Hippel-Lindau tumor suppressor): ISS from MouseDO
- KCNQ1 (potassium voltage-gated channel subfamily Q member 1): IAGP from ClinVar PMID:17222736
- VEGFA (vascular endothelial growth factor A): IEP PMID:12563064
- SCN1B (sodium voltage-gated channel beta subunit 1): EXP from CTD PMID:22155597
- SCN4B (sodium voltage-gated channel beta subunit 4): IAGP from ClinVar PMID:20226894
- GABRB3 (gamma-aminobutyric acid type A receptor subunit beta3): IAGP from ClinVar PMID:25741868
- TNNI3 (troponin I3, cardiac type): IAGP from ClinVar PMID:12531876; IAGP from ClinVar PMID:12707239
- SNTA1 (syntrophin alpha 1): susceptibility, IAGP PMID:20009079
- AKAP10 (A-kinase anchoring protein 10): IAGP from ClinVar PMID:25741868
- ALG13 (ALG13 UDP-N-acetylglucosaminyltransferase subunit): IAGP from ClinVar PMID:25741868
